# protein methyltransferase activity (GO:0008276)

Organism: Caenorhabditis elegans
Source: WormEnrichr library GO Molecular Function GeneRIF Predicted zscore
Set type: genes predicted for the term from their co-expression with genes already linked to it

Genes (173):
swsn-6, sdc-1, C02B10.4, B0205.1, ubr-5, F36D3.1, ani-1, mes-3, teg-4, dscc-1, tba-1, swsn-2.2, mei-1, sur-6, icp-1, mrg-1, top-2, edc-4, brf-1, sftb-1, efl-1, isw-1, nrde-3, fcd-2, T05H10.4,
mcm-3, mdf-2, leo-1, let-49, pen-2, swsn-4, hrpf-2, grp-1, cyb-1, kbp-2, lin-37, fzy-1, orc-4, rnh-2, lsd-1, F54D5.5, mis-12, rfc-3, dpff-1, M02D8.3, rif-1.1, R09F10.3, panl-3, lin-35, ceh-83,
D1046.18, pold-2, syf-3, citk-2, nrd-1, snfc-5, spr-5, lin-53, ced-4, Y37E11AL.3, pig-1, tam-1, zen-4, bud-31, T04H1.5, F13A7.14, swsn-9, kle-2, citk-1, ung-1, cic-1, rsp-2, dpl-1, dcr-1, set-25,
athp-2, C35E7.5, dsh-2, snpc-4, EEED8.15, flh-3, pcn-1, C47E8.4, lex-1, cfp-1, scc-1, spdl-1, bmk-1, pri-1, flh-1, hasp-1, htz-1, hel-1, brc-1, bub-3, ham-3, K05C4.7, hcp-6, mcm-7, attf-2,
ztf-8, lep-2, bra-1, capg-2, phf-15, sms-2, mig-14, set-21, capg-1, rpa-2, hsr-9, pap-1, cyk-4, npp-8, hcf-1, hda-3, nyn-2, F12F6.1, ari-1.2, rtfo-1, ivph-3, pqe-1, F10E9.3, pbrm-1, K04G7.1,
lin-54, knl-1, gon-4, sna-2, cdl-1, top-1, mcm-4, skp-1, dnj-23, cec-5, npp-18, cdc-5L, swan-1, adr-1, pola-1, wdr-5.1, asd-1, swsn-7, ced-9, lag-1, set-10, mys-1, rad-54.L2, set-24, aspm-1,
tost-1, npp-10, T07F8.4, ttb-1, ndc-80, chdp-1, xpo-1, gfl-1, cdk-4, C36B1.14, cdk-1, let-418, lin-65, mcm-10, ccep-97, hlh-2, ergo-1, jhdm-1, apc-1, T07F10.3, erh-2, pcmd-1, rsp-6
